# hsa-miR-4532

Organism: Homo sapiens
Source: Harmonizome dataset TargetScan Predicted Nonconserved microRNA Targets
Set type: microRNA
Association: target gene-microRNA associations predicted using nonconserved miRNA seed sequences
Measurement: association by computational motif search

Genes (265):
MRPL55, MLLT3, HIC2, AMPD2, ARL6IP1, SRXN1, ARF5, SPDEF, PM20D1, PHKA2, RPUSD4, TMSB10, ZNF175, RAB8A, DNAAF3, ZNF587B, SP1, SLC39A11, C8orf44, OTUD6A, TBX4, IL18BP, SGMS2, SIRT6, SLC28A1,
KCNG1, WFDC1, CHRM1, MGAT3, TMEM145, PRX, TUBA3D, ACSF3, EBI3, NSMF, ID3, ARHGAP40, HMBS, LDOC1, SYT5, ISY1, RASAL1, GPHB5, SHOX, UMODL1, GPR108, SEPTIN9, TRIM54, NRTN, HRAS,
PIMREG, NSMCE3, SYNPO, PRELID3A, CTSF, HAND1, MAPK11, NECAB3, DDIT4, TULP1, AIRE, LRFN1, DDX31, MAFG, RECQL5, PIM2, CHST15, SGSM1, HM13, LRRN4CL, PTGDR2, TAB1, MYO16, NR2E3, FAM110D,
RPUSD1, SPPL2B, C1RL, GALNT16, LRCH4, POU3F1, ANKS6, MGAT5B, SLC38A3, TTL, NYAP1, GRK5, MUL1, PLCB3, SLC22A20P, KEAP1, PRRG3, PODXL2, LY9, CBX6, C8orf82, CCDC85B, SLC39A13, GPR35, SLC25A35,
ALG12, LHX3, VSIG8, C15orf62, GPR78, SFRP1, SLIT1, FAM78A, CSNK1G2, ZNF362, MYOD1, CFAP410, WFIKKN2, TMEM259, EVX1, TAFA5, ACTR1A, TCF21, TTC4, GRK2, CCDC33, NAPA, CYTH4, DPYSL5, PEDS1,
MELTF, SEMA3B, AGAP2, PLD3, ASIC4, SORCS2, PADI2, ATP13A1, TESMIN, SEPTIN1, FAM234A, ENTPD6, ZNF512B, HAPLN4, FBXO46, OGFOD3, ESPN, CLDN19, NAGPA, TRIM35, FBLIM1, KCNQ4, ANKS3, CCDC137, BCL2L2,
CIB2, THEMIS2, NXN, SGCB, SPG7, ABCB8, FZD7, SDK1, CLCN7, TTLL12, ADCY9, MAGI1, CCM2L, SCN4B, RFX1, NTN1, DYNC1LI2, INPP5K, AGPAT3, TMEM156, ZFR2, NALF1, STAT5A, DGKQ, ARFRP1,
GRM6, CASKIN1, RARA, BID, ARHGEF18, LOC253044, SLC11A1, UPF1, PALM, APP, RAB18, SYNRG, MIR1915HG, COL5A1, TEF, VWA1, DIRAS1, C19orf53, RBMXL1, ADAMTS1, GABRB3, PTPRN2, PI4K2A, VPS13D, BBS2,
COL1A1, BTN3A1, IBA57, GPT2, ACBD4, PNMA3, C19orf25, RNF111, KRTAP3-1, STIP1, BRD1, DCP2, TPCN1, PRRC2A, RPH3AL, TBC1D24, PLEKHA6, TCF3, DVL2, SULT4A1, CCNI2, GPX1, SYT11, FOXL1, CRCT1,
NEBL, SHKBP1, ADAMTSL2, CEND1, SARS1, PITPNM3, DPP6, IFT46, GJA5, HILPDA, INCENP, PLCL2, RBFOX3, TSC22D4, EMCN, KANK2, CCDC9B, IFITM5, MAPK9, CCL25, TRPM5, GABRA3, RALGAPA2, HTRA1, LIME1,
DIP2A, LPIN1, FOSB, HPCA, RXFP3, FPGS, CS, SYNE2, ARFGAP2, LYPD5, ALDH18A1, C8orf33, PNMA6B, CYREN, KDM4B

Link: http://www.targetscan.org/cgi-bin/targetscan/vert_70/targetscan.cgi?mirg=hsa-miR-4532
